# Polyneuropathy-hearing loss-ataxia-retinitis pigmentosa-cataract syndrome ORPHA:171848

Organism: Homo sapiens
Source: Enrichr library Orphanet Augmented 2021
Set type: genes associated with a disease
Resource: http://www.orphadata.org/

Genes (101):
- ABHD12 (abhydrolase domain containing 12, lysophospholipase)
- ACOT7 (acyl-CoA thioesterase 7)
- ACP2 (acid phosphatase 2, lysosomal)
- AGAP3 (ArfGAP with GTPase domain, ankyrin repeat and PH domain 3)
- AGRN (agrin)
- AKR7A2 (aldo-keto reductase family 7 member A2)
- AP1B1 (adaptor related protein complex 1 subunit beta 1)
- AP1S1 (adaptor related protein complex 1 subunit sigma 1)
- AP2M1 (adaptor related protein complex 2 subunit mu 1)
- AP3D1 (adaptor related protein complex 3 subunit delta 1)
- ARFGAP1 (ARF GTPase activating protein 1)
- ARHGDIA (Rho GDP dissociation inhibitor alpha)
- ATP13A1 (ATPase 13A1)
- ATP13A2 (ATPase cation transporting 13A2)
- ATP6AP1 (ATPase H+ transporting accessory protein 1)
- BCAP31 (B cell receptor associated protein 31)
- CEP170B (centrosomal protein 170B)
- CHID1 (chitinase domain containing 1)
- CHPF (chondroitin polymerizing factor)
- CLCN7 (Cl-/H+ antiporter 7)
- CLPTM1 (CLPTM1 regulator of GABA type A receptor forward trafficking)
- CLTA (clathrin light chain A)
- COPRS (coordinator of PRMT5 and differentiation stimulator)
- CTSD (cathepsin D)
- DDRGK1 (DDRGK domain containing 1)
- ENTPD6 (ectonucleoside triphosphate diphosphohydrolase 6)
- EPHX1 (epoxide hydrolase 1)
- FAM234A (family with sequence similarity 234 member A)
- FAM50A (family with sequence similarity 50 member A)
- GANAB (glucosidase II alpha subunit)
- GBA1 (glucosylceramidase beta 1)
- GFER (growth factor, augmenter of liver regeneration)
- GIPC1 (GIPC PDZ domain containing family member 1)
- GPAA1 (glycosylphosphatidylinositol anchor attachment 1)
- GPR137 (G protein-coupled receptor 137)
- GPS1 (G protein pathway suppressor 1)
- GRINA (glutamate ionotropic receptor NMDA type subunit associated protein 1)
- GSS (glutathione synthetase)
- HACL2 (2-hydroxyacyl-CoA lyase 2)
- HRAS (HRas proto-oncogene, GTPase)
- IGSF8 (immunoglobulin superfamily member 8)
- IL17RC (interleukin 17 receptor C)
- LONP1 (lon peptidase 1, mitochondrial)
- MAN1B1 (mannosidase alpha class 1B member 1)
- MFSD12 (major facilitator superfamily domain containing 12)
- MGAT4B (alpha-1,3-mannosyl-glycoprotein 4-beta-N-acetylglucosaminyltransferase B)
- MLF2 (myeloid leukemia factor 2)
- MTCH1 (mitochondrial carrier 1)
- MYDGF (myeloid derived growth factor)
- NAGLU (N-acetyl-alpha-glucosaminidase)
- NCKIPSD (NCK interacting protein with SH3 domain)
- NCLN (nicalin)
- NECAB3 (N-terminal EF-hand calcium binding protein 3)
- NELFB (negative elongation factor complex member B)
- NR2F6 (nuclear receptor subfamily 2 group F member 6)
- NUCB1 (nucleobindin 1)
- P4HB (prolyl 4-hydroxylase subunit beta)
- PC (pyruvate carboxylase)
- PCYT2 (phosphate cytidylyltransferase 2, ethanolamine)
- PEX10 (peroxisomal biogenesis factor 10)
- PIGT (phosphatidylinositol glycan anchor biosynthesis class T)
- PLBD2 (phospholipase B domain containing 2)
- PLD3 (phospholipase D family member 3)
- PLOD3 (procollagen-lysine,2-oxoglutarate 5-dioxygenase 3)
- PPP1R16A (protein phosphatase 1 regulatory subunit 16A)
- PPP2R1A (protein phosphatase 2 scaffold subunit Aalpha)
- PRKCSH (PRKCSH beta subunit of glucosidase II)
- PTDSS2 (phosphatidylserine synthase 2)
- PTGES2 (prostaglandin E synthase 2)
- PTPA (protein phosphatase 2 phosphatase activator)
- PYGB (glycogen phosphorylase B)
- RBM42 (RNA binding motif protein 42)
- RCC1L (RCC1 like)
- RFNG (RFNG O-fucosylpeptide 3-beta-N-acetylglucosaminyltransferase)
- RUSC1 (RUN and SH3 domain containing 1)
- SCYL1 (SCY1 like pseudokinase 1)
- SDF4 (stromal cell derived factor 4)
- SH3GL1 (SH3 domain containing GRB2 like 1, endophilin A2)
- SHB (SH2 domain containing adaptor protein B)
- SLC25A1 (solute carrier family 25 member 1)
- SLC27A4 (solute carrier family 27 member 4)
- SLC33A2 (solute carrier family 33 member 2)
- SLC39A7 (solute carrier family 39 member 7)
- SLC4A2 (solute carrier family 4 member 2)
- SLC52A2 (solute carrier family 52 member 2)
- SPATA20 (spermatogenesis associated 20)
- TBC1D9B (TBC1 domain family member 9B)
- TMEM147 (transmembrane protein 147)
- TMEM184B (transmembrane protein 184B)
- TMEM214 (transmembrane protein 214)
- TPRA1 (transmembrane protein adipocyte associated 1)
- TPRN (taperin)
- TTYH3 (tweety family member 3)
- USP5 (ubiquitin specific peptidase 5)
- VAC14 (VAC14 component of PIKFYVE complex)
- VAT1 (vesicle amine transport 1)
- WFS1 (wolframin ER transmembrane glycoprotein)
- YKT6 (YKT6 vesicular SNARE protein)
- ZNF205 (zinc finger protein 205)
- ZNF358 (zinc finger protein 358)
- ZNF768 (zinc finger protein 768)
